# NFATC3 (nuclear factor of activated T cells 3) (part 2 of 2)

Organism: Homo sapiens
Source: GTRD 20.06
Method: at least one ChIP-seq meta-cluster of the factor in the promoter, -1000 to +100 bp from the transcription start site

Bound genes, continued:
IKZF4, IL13RA1, IL16, IL17D, IL17RC, IL1R1, IL4I1, IL4R, IL7R, ILF2, ILRUN, ILRUN-AS1, IMMP1L, IMMT, IMP3, IMP4, IMPA1, IMPACT, IMPDH2, ING1, ING2, INHBE, INKA2, INO80B, INO80B-WBP1,
INO80C, INO80D, INPP4A, INPP4B, INSR, INTS10, INTS12, INTS2, INTS6, INTS6-AS1, INTU, IPO11, IPO13, IPO4, IPO5, IPO7, IPO9, IPO9-AS1, IPPK, IQCH, IQCN, IQGAP2, IQUB, IRAG2, IRF2BP2,
IRGM, IRGQ, IRS2, ISLR2, IST1, ISY1, ISY1-RAB43, ITCH, ITFG2, ITGA7, ITGAL, ITGAV, ITGAX, ITGB3BP, ITGB5, ITPA, ITPK1, ITPR1, ITPR1-DT, ITPRID1, ITPRIP, IVNS1ABP, JAG1, JARID2, JMJD1C,
JMJD4, JPT1, JPT2, JPX, JSRP1, JUNB, JUND, KANSL1, KAT5, KAT6B, KAT8, KATNAL1, KATNB1, KATNBL1, KBTBD13, KBTBD4, KBTBD7, KCNB1, KCNC3, KCNC4, KCNC4-DT, KCNH2, KCNJ4, KCNK1, KCNK10,
KCNK18, KCNK4, KCNQ1OT1, KCNS1, KCTD10, KCTD14, KCTD2, KCTD21, KCTD21-AS1, KCTD5, KCTD9, KDM1A, KDM3A, KDM3B, KDM4B, KDM4D, KDM5A, KDM5C, KDSR, KGD4, KHDC4, KHNYN, KIAA0319L, KIAA0753, KIAA1191,
KIAA1586, KIAA1671, KICS2, KIF11, KIF16B, KIF1B, KIF25, KIF2C, KIF4B, KIF5B, KIF6, KIFBP, KILH, KIZ, KLF4, KLF6, KLHDC10, KLHDC9, KLHL20, KLHL22, KLHL24, KLHL31, KLHL32, KLHL6, KLK1,
KLKB1, KMT2D, KMT5A, KMT5B, KMT5C, KNL1, KNSTRN, KNTC1, KPNA2, KPNB1, KPNB1-DT, KRABD2, KRAS, KRR1, KRT8, KRT80, KRTAP1-5, KRTAP2-1, KRTCAP2, KYAT3, L3MBTL1, L3MBTL3, LACTB2, LAIR1, LAMA5,
LAMP1, LAMP2, LAMTOR1, LAMTOR3, LAMTOR5, LAMTOR5-AS1, LANCL1, LARGE1, LASP1, LBH, LBR, LBX2-AS1, LCA5L, LCDR, LDAH, LDC1P, LDHA, LDHD, LDLRAD4, LEMD3, LENG8, LENG8-AS1, LEO1, LEPR, LEPROT,
LGALS3BP, LGALS8, LHFPL4, LHX6, LIAS, LIFR, LIG3, LIMA1, LIMS1, LIN28B, LIN9, LINC00052, LINC00240, LINC00383, LINC00487, LINC00624, LINC00635, LINC00652, LINC00680, LINC00856, LINC00869, LINC00886, LINC00898, LINC00910, LINC00933,
LINC00958, LINC01029, LINC01089, LINC01132, LINC01210, LINC01252, LINC01258, LINC01260, LINC01287, LINC01322, LINC01353, LINC01359, LINC01366, LINC01391, LINC01399, LINC01409, LINC01480, LINC01497, LINC01506, LINC01508, LINC01511, LINC01547, LINC01572, LINC01582, LINC01629,
LINC01644, LINC01647, LINC01775, LINC01806, LINC01818, LINC01864, LINC01890, LINC01946, LINC01970, LINC01990, LINC02028, LINC02029, LINC02074, LINC02096, LINC02268, LINC02314, LINC02356, LINC02432, LINC02453, LINC02506, LINC02539, LINC02603, LINC02608, LINC02613, LINC02614,
LINC02642, LINC02762, LINC02772, LINC02882, LINC02898, LINC02909, LINC02983, LINC03014, LINC03015, LINC03021, LINC03143, LINS1, LIPE, LITATS1, LIX1L, LIX1L-AS1, LLGL1, LLGL2, LMAN1, LMBR1, LMF2, LMLN, LMNB2, LMO3, LMO4,
LMO7, LMTK2, LNCATV, LNCOC1, LNP1, LOC100130357, LOC100132524, LOC100133225, LOC100288073, LOC100289479, LOC100506235, LOC100507250, LOC100652758, LOC101927259, LOC101927609, LOC101927687, LOC101927702, LOC101928053, LOC101928782, LOC101929408, LOC101929566, LOC101929609, LOC105274304, LOC105369167, LOC105369728,
LOC105370103, LOC105370460, LOC105370532, LOC105370777, LOC105370947, LOC105371734, LOC105372738, LOC105373888, LOC105374328, LOC105375878, LOC105379109, LOC105379327, LOC107985792, LOC122526780, LOC124900316, LOC124900339, LOC124900517, LOC124902453, LOC124903031, LOC124903629, LOC124903852, LOC124903931, LOC124904154, LOC124904631, LOC124904634,
LOC124905170, LOC127814295, LOC284788, LOC400622, LOC645967, LOC93429, LOH12CR2, LOXL2-AS1, LOXL3, LPGAT1-AS1, LPXN, LRAT, LRBA, LRCH4, LRFN4, LRIG1, LRP4-AS1, LRP6, LRPAP1, LRPPRC, LRRC1, LRRC2, LRRC28, LRRC47, LRRC57,
LRRC8D, LRRC9, LRRCC1, LRRFIP2, LRSAM1, LSG1, LSM2, LSM8, LTA4H, LTB4R2, LUC7L2, LUCAT1, LY9, LYPLA1, LYPLA2, LYRM1, LYSMD3, LZIC, MACC1, MACF1, MACO1, MACROD1, MACROD2, MADCAM1, MAF1,
MAFA, MAGEA4, MAGEF1, MAGI1, MAGI2, MAGOH-DT, MAIP1, MALAT1, MAN1A1, MAN2A1, MAN2A2, MAN2C1, MANBAL, MANEA-DT, MANF, MAP1S, MAP2K3, MAP2K7, MAP3K12, MAP3K2, MAP3K3, MAP3K6, MAP3K7CL, MAP4, MAP7D1,
MAPK1, MAPK14, MAPK1IP1L, MAPK3, MAPK6, MAPK6-DT, MAPK7, MAPK8, MAPKAP1, MARCHF2, MARCHF7, MARCKSL1, MARCOL, MAST1, MASTL, MAT2A, MAT2B, MATR3, MAU2, MAZ, MBD5, MBD6, MBNL3, MBTPS2, MCL1,
MCM3AP, MCM5, MCM8, MCM8-AS1, MCM9, MCU, MCUB, MDGA1, MDH1, MDM2, MDM4, MDP1, MEAF6, MED12, MED13, MED13L, MED14, MED16, MED22, MED23, MED24, MED25, MED28, MED28-DT, MED29,
MED6, MEF2A, MEF2C, MEF2C-AS1, MEGF9, MEIS1, MELTF, MEMO1, MEPCE, MERTK, MET, Metazoa_SRP, METTL14, METTL14-DT, METTL15, METTL17, METTL18, METTL22, METTL25, METTL3, METTL6, MEX3C, MFGE8, MFSD11, MGAT1,
MGAT5, MGME1, MIA, MIA2, MIA3, MIB1, MICAL2, MICAL3, MICOS13, MICU3, MIDEAS, MIDN, MILR1, MIMT1, MINDY3, MIPEP, MIPEPP3, MIPOL1, MIR1207, MIR1245B, MIR1284, MIR1302-3, MIR142HG, MIR155HG, MIR181A2HG,
MIR1827, MIR191, MIR1915, MIR1915HG, MIR223HG, MIR22HG, MIR3142HG, MIR3143, MIR3185, MIR3188, MIR3189, MIR3190, MIR3195, MIR3197, MIR320A, MIR3678, MIR4435-2HG, MIR4453HG, MIR4505, MIR4512, MIR4519, MIR4530, MIR4645, MIR4727, MIR4754,
MIR4757, MIR4766, MIR4787, MIR4999, MIR5087, MIR5091, MIR5188, MIR5194, MIR548AW, MIR638, MIR6508, MIR6509, MIR7-3, MIR7-3HG, MIR760, MIR762HG, MIR9-1HG, MIR933, MISP3, MITD1, MITF, MIX23, MKNK2, MKRN7P, MLH1,
MLX, MMP24, MMS19, MNAT1, MNMIP1, MNS1, MOB3A, MOB4, MOCS1, MOCS2, MOCS2-DT, MOGS, MORF4L1, MORF4L2, MORN2, MOV10, MOXD1, MPEG1, MPHOSPH6, MPND, MPPED2, MPV17L, MPZL3, MRAS, MRFAP1,
MRFAP1L2, MRM3P1, MRPL1, MRPL13, MRPL15, MRPL16, MRPL20-AS1, MRPL21, MRPL27, MRPL3, MRPL30, MRPL32, MRPL33, MRPL39, MRPL44, MRPL45, MRPL48, MRPL52, MRPL53, MRPL54, MRPL58, MRPL9, MRPS18A, MRPS18B, MRPS18C,
MRPS2, MRPS23, MRPS27, MRPS30, MRPS30-DT, MRPS31, MRPS31P5, MRTFA, MS4A1, MS4A14, MS4A7, MSANTD4, MSGN1, MSH3, MSI2, MSL1, MSLNL, MT1X, MTA3, MTBP, MTCO3P12, MTCO3P16, MTERF2, MTERF4, MTF2,
MTFR2, MTG2, MTHFD1L, MTHFD2, MTHFSD, MTLN, MTMR11, MTMR14, MTMR4, MTMR9, MTPAP, MTRF1, MTRF1L, MTRFR, MTSS1, MTTP, MTURN, MTUS1, MTUS1-DT, MUC1, MUC13, MVD, MX1, MYB, MYBL1,
MYC, MYCL, MYCNOS, MYDGF, MYEOV, MYG1, MYH11, MYL12-AS1, MYL12A, MYL12B, MYL6, MYL6B, MYL6B-AS1, MYLIP, MYNN, MYO1D, MYO3B-AS1, MYO5B, MYO9B, MZT1, N4BP2L2, NAALAD2, NAB1, NABP1, NABP2,
NAGK, NANOS1, NANP, NAP1L4, NAPEPLD, NARF, NARF-AS2, NARS2, NASP, NAV2, NAXD-AS1, NBAS, NBPF1, NBPF12, NBPF25P, NBR2, NCAPD3, NCAPG2, NCAPH2, NCBP2, NCBP2-AS1, NCBP2AS2, NCDN, NCK2, NCKAP1L,
NCOA3, NCOA5, NCOA7, NDC1, NDRG1, NDRG2, NDUFA12, NDUFA2, NDUFA7, NDUFAF1, NDUFAF3, NDUFAF7, NDUFB3, NDUFC2, NDUFS3, NDUFS4, NDUFS7, NEAT1, NEB, NECAP1, NEDD1, NEK2, NEK4, NELFA, NEO1,
NET1, NEU1, NEU4, NEURL2, NEURL4, NEXN, NFAT5, NFATC2IP, NFATC4, NFE2, NFE2L2, NFKB1, NFKB2, NFKBIE, NFKBIZ, NFS1, NFYC, NGDN, NGLY1, NHERF2, NHP2, NHSL1, NIBAN3, NIFKP1, NIN,
NIPAL3, NKAPD1, NKD1, NKIRAS2, NKRF, NLE1, NLK, NLRP1, NMD3, NME1, NME1-NME2, NME2, NMNAT1, NMT1, NNAT, NOC2L, NOC3L, NOCT, NOL10, NOL4, NOL8, NOL9, NOP10, NOP16, NOP58,
NOP9, NOSIP, NOTO, NOTUM, NPC1, NPEPPS, NPFFR2, NPHP1, NPHP3, NPHP3-ACAD11, NPHP3-AS1, NPL, NPM1, NPM3, NR1D2, NR2C2, NR2F2, NR2F2-AS1, NR2F6, NR5A1, NR5A2, NR6A1, NRAV, NRDC, NRDE2,
NREP, NRIP3, NRIP3-DT, NRL, NRP2, NSA2, NSD3, NSL1, NSMCE3, NSMCE4A, NSUN3, NSUN4, NSUN6, NT5C, NT5C3A, NTSR2, NUBP1, NUBPL, NUCB2, NUDC, NUDCD3, NUDT13, NUDT19P4, NUDT21, NUDT3,
NUDT6, NUDT9, NUF2, NUFIP2, NUP107, NUP133, NUP153, NUP205, NUP35, NUP42, NUP50, NUP50-DT, NUP54, NUP58, NUP62, NUP62CL, NUS1, NUSAP1, NUTM1, NVL, NXF1, NXT2, OAT, OAZ1, OAZ3,
OCIAD1, OCRL, ODAD2, ODC1, ODR4, OGDH, OGDHL, OGFOD1, OGFRL1, OGT, OIP5, OIP5-AS1, OLFM3, OLFML1, ONECUT2, OR4D7P, OR51B5, OR6E1P, OR6Q1, ORC5, OSBP, OSBPL9, OSGIN2, OSTC, OTUD5,
OTUD7A, OTUD7B, OVOL1-AS1, OVOS2P, OXA1L, OXA1L-DT, OXLD1, P4HA1, P4HB, PABPC1, PABPC4, PABPN1, PACRGL, PACSIN2, PAF1, PAFAH2, PAH, PAICS, PAIP2, PAIP2B, PAK1IP1, PAK4, PALD1, PALM, PANK1-AS1,
PANK3, PAOX, PAPOLG, PAPPA, PAPSS2, PAQR8, PARD3, PARD3B, PARD6G, PARK7, PARP16, PARP2, PARP4, PAXBP1, PBRM1, PBX2, PCBP1, PCBP1-AS1, PCBP2, PCDHA3, PCDHGB2, PCGF2, PCGF5, PCLAF, PCNP,
PCNT, PCNX4-DT, PCOLCE2, PCSK1, PCSK1N, PCYOX1, PCYT1A, PCYT1B, PDCD2, PDCD6IP, PDCL, PDE4D, PDE4DIPP6, PDE6D, PDE8A, PDK2, PDLIM2, PDPR, PDSS1, PDZRN3, PEAK1, PECR, PEG3, PELO-AS1, PELP1,
PER3, PERP, PET100, PEX12, PEX3, PFAS, PFDN4, PFKFB3, PFKFB3-AS1, PFKM, PFN4, PGAP2, PGAP4, PGBD2, PGBD4, PGGT1B, PGK1, PGPEP1L, PGRMC2, PHACTR3, PHACTR4, PHAF1, PHC2, PHETA1, PHF1,
PHF19, PHF23, PHF24, PHF5A, PHF6, PHGDH, PHLDB1, PHPT1, PHYH, PI4KB, PIAS1, PIDD1, PIERCE1, PIERCE2, PIGB, PIGBOS1, PIGC, PIGL, PIGT, PIH1D2, PIK3AP1, PIK3R1, PIK3R3, PIM2, PIMREG,
PINK1, PIP4P1, PIP4P2, PIR, PISD, PITHD1, PITPNM1, PJA1, PJA2, PJVK, PKIG, PKM, PLA2G12B, PLAG1, PLAGL2, PLAT, PLAUR, PLCH1, PLCXD1, PLEK, PLEKHA7, PLEKHA8, PLEKHG6, PLEKHH2, PLEKHM1P1,
PLEKHM3, PLG, PLK1, PLOD1, PLPP6, PLS1, PLXNB1, PMF1, PMF1-BGLAP, PMPCB, PNISR, PNN, PNN-AS1, PNO1, PNP, PNPLA4, PNPT1, PNRC1, POC1B-GALNT4, POFUT1, POGK, POGLUT1, POGZ, POLA1, POLB,
POLDIP2, POLDIP3, POLE, POLE4, POLG, POLG-DT, POLG2, POLH, POLR1A, POLR1G, POLR1H, POLR1HASP, POLR2C, POLR2H, POLR2J, POLR2J3-UPK3BL2, POLR2J4, POLR2K, POLR2M, POLR3A, POLR3B, POLR3C, POLR3D, POLR3E, POM121,
POM121L2, POMZP3, POP1, POP7, POU2F3, PPAT, PPCDC, PPEF1, PPFIA3, PPHLN1, PPIA, PPIE, PPIG, PPIP5K2, PPM1A, PPM1B, PPM1D, PPM1H, PPM1L, PPP1R10, PPP1R11, PPP1R12A, PPP1R13L, PPP1R14B, PPP1R14B-AS1,
PPP1R15A, PPP1R17, PPP1R21, PPP1R3A, PPP1R3C, PPP1R42, PPP1R7, PPP2CB, PPP2R1B, PPP2R3C, PPP3R1, PPP4R1, PPP4R3A, PPP5D1P, PPRC1, PPT1, PPWD1, PRC1, PRCP, PRDM16-DT, PRDX1, PRDX2, PRDX3, PRECSIT, PRELID3A,
PRELID3BP5, PREPL, PRIM2, PRKAR1A, PRKAR1B, PRKCA, PRKCE, PRKCI, PRKRA, PRLR, PRMT1, PRMT2IP, PRMT3, PRO1804, PRORP, PRP4K, PRPF18, PRPF39, PRPF4, PRPF40A, PRPS2, PRPSAP1, PRR11, PRR13, PRR14,
PRR27, PRR3, PRRC2A, PRRG2, PRRT2, PRSS16, PRSS3, PSAT1, PSIP1, PSMA2, PSMA3-AS1, PSMA5, PSMB3, PSMB5, PSMC2, PSMD12, PSMD14, PSMD14-DT, PSMD7, PSMD7-DT, PSMD9, PSMF1, PSMG1, PSMG2, PSMG3,
PSMG3-AS1, PSTK, PTBP1, PTBP2, PTBP3, PTCD1, PTCD3, PTCH1, PTEN, PTGER3, PTGES3, PTGR1, PTH2, PTK2, PTK2B, PTK6, PTMA, PTOV1, PTP4A1, PTPA, PTPN12, PTPN18, PTPN2, PTPN21, PTPN4,
PTPRH, PTRH2, PTS, PUF60, PUM2, PUM3, PURPL, PUS10, PVRIG, PWWP2A, PXMP2, PXMP4, PXN-AS1, PYCR1, PYGB, PYROXD1, QKI, QNG1, QTMAN, RAB11A, RAB11B, RAB11B-AS1, RAB15, RAB18, RAB27A,
RAB28, RAB31, RAB32, RAB33B-AS1, RAB37, RAB3A, RAB3IL1, RAB6A, RABGAP1L, RABGGTB, RAD1, RAD17, RAD18, RAD21-AS1, RAD21L1, RAD51AP1, RAD51AP2, RAD51C, RAD52, RAD54L, RADIL, RAF1, RAI14, RALB, RALGAPA1,
RALGAPA2, RANBP10, RANBP6, RANBP9, RAP2B, RAPH1, RARA, RASA1, RASGRP1, RAVER2, RBBP5, RBBP6, RBBP7, RBBP9, RBFOX2, RBKS, RBL1, RBM12, RBM14, RBM14-RBM4, RBM15, RBM17, RBM25, RBM26-AS1, RBM27,
RBM27-POU4F3, RBM33, RBM33-DT, RBM34, RBM39, RBM42, RBM45, RBM8A, RBMX, RBMXL1, RBPJ, RBPJL, RBX1, RC3H1, RC3H1-DT, RCAN1, RCBTB2, RCC1, RCC2, RCHY1, RCOR1, RCOR3, RDH13, RDM1P5, RECQL,
REL, REL-DT, RERE, RESF1, RETREG2, RETREG3, REV1, REV3L, REXO4, REXO5, RFFL, RFPL4B, RFT1, RFWD3, RFX1, RFX2, RFX5, RGL1, RGMB, RGMB-AS1, RGR, RGS2, RGS5, RHBDD1, RHCE,
RHEB, RHEX, RHOA, RHOB, RHOBTB1, RHOC, RHOF, RHOH, RHOJ, RHOU, RICTOR, RIDA, RIN1, RIN2, RINT1, RIOK1, RIOK2, RIOX1, RIOX2, RIT1, RITA1, RLF, RMC1, RMND5A, RMRP,
RN7SK, RN7SKP117, RN7SKP192, RN7SKP35, RN7SKP46, RN7SKP80, RN7SKP9, RN7SL121P, RN7SL14P, RN7SL180P, RN7SL2, RN7SL200P, RN7SL241P, RN7SL382P, RN7SL38P, RN7SL45P, RN7SL494P, RN7SL521P, RN7SL525P, RN7SL685P, RN7SL832P, RNA5SP146, RNA5SP18, RNA5SP207, RNA5SP283,
RNA5SP296, RNA5SP324, RNA5SP362, RNA5SP425, RNA5SP478, RNASE11, RNASEK, RNASEK-C17orf49, RND1, RND3, RNF10, RNF103, RNF103-CHMP3, RNF111, RNF115, RNF146, RNF187, RNF19A, RNF19B, RNF2, RNF20, RNF220, RNF32, RNF43, RNF6,
RNFT1, RNFT1-DT, RNFT2, RNLS, RNPEPL1, RNPS1, RNU1-1, RNU1-108P, RNU1-155P, RNU1-19P, RNU1-2, RNU11, RNU12, RNU2-17P, RNU2-2, RNU2-63P, RNU4-1, RNU4-13P, RNU4-2, RNU4-38P, RNU4ATAC, RNU5A-1, RNU5A-8P, RNU5B-1, RNU5D-1,
RNU5E-1, RNU5E-4P, RNU5E-6P, RNU5F-1, RNU6-1, RNU6-1084P, RNU6-1160P, RNU6-1276P, RNU6-1327P, RNU6-169P, RNU6-2, RNU6-287P, RNU6-678P, RNU6-7, RNU6-781P, RNU6-8, RNU6-9, RNU6-92P, RNU6-987P, RNU6ATAC, RNU7-1, RNVU1-15, RNVU1-18, RNVU1-19, RNVU1-2,
RNVU1-21, RNVU1-22, RNVU1-23, RNVU1-26, RNVU1-27, RNVU1-28, RNVU1-2A, RNVU1-3, RNVU1-31, RNVU1-34, RNVU1-4, RNVU1-6, RNVU1-7, RNY1, RNY3, RNY3P11, RNY4, ROBO1, ROCK2, ROGDI, ROMO1, RORA-AS1, RPGRIP1, RPL10, RPL10A,
RPL10P13, RPL11, RPL12, RPL12P26, RPL13A, RPL14, RPL18, RPL18A, RPL19, RPL21P51, RPL22L1, RPL23, RPL23A, RPL23AP5, RPL23AP6, RPL23AP92, RPL24, RPL26, RPL27A, RPL28, RPL29, RPL3, RPL30, RPL30P12, RPL31,
RPL31P29, RPL32, RPL32P3, RPL34, RPL34-DT, RPL35, RPL35A, RPL36, RPL36A, RPL36A-HNRNPH2, RPL37, RPL37A, RPL37A-DT, RPL38, RPL3L, RPL4, RPL41, RPL5, RPL6, RPL6P16, RPL6P25, RPL7A, RPL8, RPL9, RPLP0,
RPLP1, RPLP2P4, RPN1, RPP21, RPP25, RPPH1, RPRD1A, RPS11, RPS12, RPS13, RPS14, RPS15AP29, RPS15AP37, RPS18, RPS19, RPS2, RPS20, RPS24, RPS26, RPS27, RPS27AP4, RPS28, RPS2P3, RPS3, RPS3A,
RPS4X, RPS4XP14, RPS4XP16, RPS5, RPS7, RPS8, RPS9, RPS9P3, RPSA, RPUSD2, RRAGB, RRM2, RRM2B, RRN3, RRP15, RRS1, RRS1-DT, RSAD1, RSAD2, RSBN1, RSPH3, RTCB, RTF2, RTL10, RTP4,
RTTN, RUBCN, RUFY2, RUMY1, RUMY2, RUSF1, RUSF1-DT, RWDD2B, RWDD4, RYK, S100A16, SACK1D, SAMD3, SAMD4B, SAMMSON, SANBR, SAP18, SARDH, SART1, SASH1, SAT1, SAT1-DT, SATB2, SAV1, SCAANT1,
SCAF11, SCAI, SCAMP3, SCAMP5, SCAND1, SCARB1, SCARNA2, SCARNA20, SCFD1, SCGB2A1, SCGB2B2, SCHLAP1, SCN8A, SCNN1A, SCP2, SCTR-AS1, SDC2, SDCBP2, SDCCAG8, SDE2, SDF2, SDHA, SDHD, SDR39U1, SEC13,
SEC22B, SEC23A, SEC23A-AS1, SEC24A, SEC24B, SEC24C, SEH1L, SELENBP1, SELENOOLP, SELENOP, SELENOW, SEM1, SEMA6A, SENP1, SEPTIN11, SEPTIN2, SEPTIN7P9, SEPTIN9, SERAC1, SERGEF, SERINC4, SERP1, SERPINA1, SERPINB10, SERPINB9,
SERTAD2, SET, SETD5, SETD9, SETDB1, SF3A3, SF3B1, SF3B3, SF3B6, SFPQ, SFR1, SFT2D1, SFT2D2, SFT2D3, SFXN2, SFXN5, SGF29, SGK1, SGK3, SGMS2, SGTA, SH2D2A, SH3BGR, SH3BGRL2, SH3BGRL3,
SH3PXD2B, SH3RF1, SH3RF2, SH3TC1, SHANK2, SHARPIN, SHC4, SHCBP1, SHCBP1L, SHMT2, SIPA1, SIPA1L1, SIRT4, SIRT5, SIRT7, SIX5, SKA2, SKI, SKIL, SKP1, SLAIN1, SLC12A8, SLC13A3, SLC15A4, SLC17A9,
SLC19A2, SLC1A4, SLC1A5, SLC20A1, SLC22A11, SLC22A31, SLC22A5, SLC23A2, SLC25A1, SLC25A15, SLC25A24, SLC25A35, SLC25A39, SLC25A4, SLC25A46, SLC25A5, SLC25A5-AS1, SLC25A53, SLC25A6, SLC28A2-AS1, SLC2A1, SLC2A10, SLC2A3, SLC30A6, SLC30A6-DT,
SLC30A7, SLC30A8, SLC35A3, SLC35B2, SLC35B3, SLC35E4, SLC35F1, SLC35F5, SLC37A2, SLC38A1, SLC38A2, SLC38A4-AS1, SLC39A10, SLC39A11, SLC39A14, SLC39A3, SLC39A9, SLC3A2, SLC41A2, SLC44A1, SLC4A1AP, SLC60A2, SLC60A2-DT, SLC6A6, SLC71A1,
SLC75A1, SLC7A1, SLC7A11, SLC7A7, SLC9A1, SLC9A7, SLCO2B1, SLF1, SLFN11, SLIRP, SLTM, SLX4IP, SLX9, SMARCA2, SMARCD2, SMARCD3, SMARCE1, SMARCE1P5, SMC3, SMCHD1, SMDT1, SMG1, SMG1P1, SMG1P3, SMG6,
SMG7, SMG7-AS1, SMG8, SMIM1, SMIM12, SMIM14, SMIM19, SMIM2-AS1, SMIM20, SMIM30, SMPD4P1, SMTN, SMUG1, SNAI1, SNAI3-AS1, SNAP25, SNAP25-AS1, SNAP47, SNAPC3, SNAPC5, SNHG1, SNHG11, SNHG12, SNHG16, SNHG17,
SNHG19, SNHG25, SNHG29, SNHG3, SNHG32, SNHG5, SNHG7, SNHG8, SNORA16A, SNORA21, SNORA24, SNORA50C, SNORA57, SNORA78, SNORD101, SNORD104, SNORD115-6, SNORD118, SNORD12C, SNORD13, SNORD13P3, SNORD15A, SNORD25, SNORD26, SNORD27,
SNORD3J, SNORD42B, SNORD43, SNORD45C, SNORD46, SNORD48, SNORD49A, SNORD50B, SNORD51, SNORD54, SNORD55, SNORD59A, SNORD60, SNORD84, snoZ196, SNRNP27, SNRNP40, SNRNP48, SNRPA1, SNRPA1-DT, SNRPB, SNRPB2, SNRPC, SNRPD2, SNRPE,
SNRPF, SNRPF-DT, SNRPG, SNTB2, SNTG2, SNU13, SNUPN, SNW1, SNX10-AS1, SNX11, SNX14, SNX18, SNX29, SNX30, SNX30-DT, SNX5, SNX6, SNX7, SNX8, SNX9, SOCS3, SOCS3-DT, SOCS6, SOD1, SOD2,
SON, SORBS1, SOS1, SOS2, SOX1-OT, SOX2-OT, SOX6, SP1, SP100, SP140, SP140L, SP2, SP8, SPACA5, SPAG16, SPAG7, SPATA17, SPATA4, SPATS2L, SPC25, SPDYC, SPEN, SPHK2, SPICE1, SPIDR,
SPIN1, SPIN2B, SPIN3, SPINK4, SPIRE2, SPOPL, SPPL2A, SPRED2, SPRING1, SPRY1, SPRY2, SPSB3, SPTBN1, SPTLC2, SPTY2D1, SQSTM1, SRA1, SRARP, SRBD1, SRCAP, SRD5A3-AS1, SREK1IP1, SREK1IP1P2, SRF, SRFBP1,
SRGAP2, SRGAP2C, SRGAP3, SRGN, SRI, SRRD, SRRM1, SRSF12, SRSF2, SRSF3, SRSF6, SRSF7, SRXN1, SSB, SSBP1, SSBP2, SSBP3-AS1, SSR3, SSR4P1, SSX1, ST13, ST20, ST20-MTHFS, ST3GAL1, ST3GAL5,
ST7-AS1, ST7-OT4, STAG3L1, STAG3L3, STAG3L5P, STAP1, STAP2, STARD6, STARD7, STARD8, STARD9, STAT1, STAT3, STAT5B, STAT6, STC2, STEAP1, STEEP1, STIM2, STIM2-AS1, STK26, STK35, STK38L, STOML2, STPG1,
STRA6, STRBP, STRN, STRN3, STT3A, STT3A-AS1, STX18, STX18-AS1, STX2, STX5, STX5-DT, STX6, STX7, STXBP5, STXBP5-AS1, SUB1, SUCLG2, SUCO, SUDS3, SUGP1, SUGT1P4-STRA6LP, SUGT1P4-STRA6LP-CCDC180, SULF1, SULT1C2, SUMF2,
SUN1, SUPT5H, SUPT6H, SUPT7L, SUPV3L1, SUSD4, SVIL, SVOP, SVOPL, SYF2, SYN3, SYNCRIP, SYNCRIPP1, SYNE2, SYNE4, SYNJ2, SYNRG, TACC1, TACC2, TACO1, TACSTD2, TAF10, TAF12, TAF15, TAF1B,
TAF1C, TAF1D, TAF3, TAF4, TAF5, TAF6, TAF8, TAF9, TAGLN2, TAMALIN, TANK, TAOK3, TAPBPL, TARDBP, TARID, TARS1, TARS2, TARS3, TAS1R1, TASL, TATDN3, TBC1D1, TBC1D19, TBC1D22B, TBC1D23,
TBC1D4, TBCC, TBCCD1, TBCD, TBL1X, TBL1XR1, TBP, TBPL1, TBX2, TBXAS1, TCEA2, TCERG1, TCF12, TCF3, TCF4, TCF7L1, TCP11L2, TCTA, TDP1, TDRD10, TEDC1, Telomerase-vert, TENT5C, TEP1, TERC,
TERF2, TERLR1, TESC, TESK1, TESPA1, TET2, TEX10, TEX14, TEX19, TEX52, TEX9, TFAM, TFAP2A, TFB1M, TFEB, TFRC, TG, TGIF1, TGIF2, TGIF2-RAB5IF, TGM2, TGOLN2, TGS1, THAP2, THAP6,
THAP9, THEM6, THOC1, THOC6, THRB, THUMPD3, THUMPD3-AS1, TIA1, TIAL1, TICRR, TIGD5, TIMM10, TIMM8B, TIPARP, TK2, TKFC, TLCD3A, TLE1, TLE1-DT, TLK1, TLR1, TLR4, TLX2, TM2D2, TM4SF18-AS1,
TM9SF4, TMBIM6, TMC6, TMCC1, TMCC1-DT, TMCC2, TMCO6, TMED1, TMED2, TMED3, TMED4, TMEM100, TMEM101, TMEM106A, TMEM120B, TMEM126A, TMEM127, TMEM128, TMEM138, TMEM144, TMEM14B, TMEM156, TMEM161B, TMEM161B-DT, TMEM165,
TMEM167A, TMEM169, TMEM18, TMEM198B, TMEM200A, TMEM200B, TMEM217, TMEM229B, TMEM230, TMEM231, TMEM242, TMEM259, TMEM272, TMEM277P, TMEM37, TMEM39A, TMEM45A, TMEM45B, TMEM50A, TMEM50B, TMEM68, TMEM69, TMEM87A, TMEM87B, TMEM94,
TMEM97, TMLHE, TMOD1, TMOD3, TMPO, TMPO-AS1, TMPOP2, TMPRSS6, TMSB4X, TMTC1, TNC, TNF, TNFRSF10B, TNFRSF17, TNIP1, TNNI2, TNNT1, TNPO2, TNPO3, TNRC18, TNRC6B, TNRC6C, TNS1, TOB1, TOB1-AS1,
TOB2, TOLLIP, TOM1L2, TOMM34, TOMM7, TOMM70, TOP1, TOP2A, TOP3B, TOPBP1, TOR1A, TOR1AIP1, TOR1AIP2, TOR4A, TOX3, TP53TG5, TPI1P2, TPM4, TPP1, TPR, TPX2, TRA2A, TRAF3IP2-AS1, TRAF7, TRAK1,
TRAPPC11, TRAPPC12, TRAPPC9, TRBV27, TREM1, TRGV3, TRIAP1, TRIB1, TRIM16, TRIM24, TRIM28, TRIM35, TRIM36, TRIM43CP, TRIM46, TRIM5, TRIM6, TRIM6-TRIM34, TRIM69, TRIO, TRIP12, TRIP4, TRIQK, TRMT10A, TRMT10C,
TRMT11, TRMT44, TRMT6, TRMT61A, TRPS1, TRUB2, TSC1, TSC22D3, TSC22D4, TSFM, TSLIG2, TSLIG3B, TSLIG3C, TSNAXIP1, TSPAN31, TSPAN7, TTC21B, TTC23, TTC28, TTC39B, TTC41P, TTC5, TTC7A, TTF1, TTI1,
TTI2, TTLL12, TTLL9, TUBA1B, TUBA1C, TUBB2A, TUBB4B, TULP3, TUT1, TUT7, TVP23B, TVP23C, TVP23C-CDRT4, TWSG1, TWSG1-DT, TXLNA, TXLNB, TXN2, TXNDC17, TXNDC5, TXNIP, TXNRD1, TYK2, TYW3, TYW5,
TZMP1, U2SURP, U2SURP-AS1, U6, U8, UAP1, UBA6, UBA6-DT, UBAC2, UBAC2-AS1, UBAP1, UBASH3B, UBB, UBC, UBE2B, UBE2D2, UBE2E1, UBE2G1, UBE2I, UBE2Q2P1, UBE2S, UBE2T, UBE2V1, UBE2V1P4, UBE3B,
UBE3D, UBE4B, UBFD1, UBIAD1, UBL7, UBL7-DT, UBP1, UBR1, UBR3, UBTD1, UBXN1, UBXN11, UBXN2B, UBXN6, UBXN8, UFD1, UFSP1, UGCG, UGGT2, UGT2B7, ULK3, UMPS, UNC45A, UNG, UPF1,
UPF2, UPF3B, UPP1, UPP2, UQCC2, UQCC5, UQCR10, UQCR11, UQCRC1, UQCRC2, USP12, USP13, USP20, USP22, USP3, USP30, USP35, USP36, USP40, USP47, USP7, USPL1, UST, UTP15, UTP25,
UTP3, UTP4, UTRN, UVRAG, UXS1, VAMP1, VAMP7, VARS2, VAT1, VAV3, VAV3-AS1, VCP, VCPKMT, VDAC2, VEZF1, VILL, VIPR1, VLDLR-AS1, VMA12, VMA22, VMP1, VN1R64P, VNN2, VPS13B, VPS13B-DT,
VPS13D, VPS25, VPS26B, VPS37D, VPS51, VPS51P4, VPS52, VPS72, VSNL1, VTA1, VTI1A, VTRNA1-1, VTRNA1-2, VTRNA1-3, VWA5A, VWA7, VWC2L, VWCE, WAC, WASF1, WASF2, WASHC2A, WASHC3, WASHC4, WBP1,
WDFY1, WDFY4, WDPCP, WDR26, WDR27, WDR31, WDR53, WDR6, WDR70, WDR74, WDR75, WDR82, WDR83, WDR83OS, WDR89, WDR91, WEE2-AS1, WFS1, WHSC1L2P, WRAP73, WSCD1, WTAP, WWP2, XAB2, XIAP,
XIST, XPO1, XPO6, XPOTP1, XRCC2, XRCC3, XRCC4, XRCC5, XRRA1, XXYLT1, YAE1, YAE1-DT, YAP1, YARS1, YBEY, YBX1, YIF1B, YJU2, YKT6, YME1L1, YPEL1, YTHDC1, YTHDF2, YWHAE, YWHAQ,
YY1AP1, Y_RNA, Z73495.1, Z82244.2, Z93241.1, ZBBX, ZBED5, ZBED5-AS1, ZBED6, ZBED8, ZBP1, ZBTB17, ZBTB18, ZBTB3, ZBTB33, ZBTB37, ZBTB38, ZBTB4, ZBTB45, ZBTB5, ZC3H12A, ZC3H13, ZC3H14, ZC3H6, ZC3H7A,
ZC3H8, ZC3HAV1, ZC3HC1, ZCCHC17, ZCCHC2, ZCCHC24, ZCCHC7, ZCCHC9, ZCRB1, ZCWPW1, ZDHHC16, ZDHHC3, ZDHHC4, ZDHHC6, ZDHHC7, ZEB2, ZEB2-AS1, ZFAS1, ZFC3H1, ZFHX3, ZFHX3-AS1, ZFP1, ZFP36, ZFPL1, ZFPM2,
ZFYVE21, ZFYVE26, ZHX2, ZHX3, ZIM2, ZKSCAN2, ZKSCAN3, ZKSCAN5, ZKSCAN7, ZKSCAN8, ZMAT2, ZMAT5, ZMYM1, ZMYM5, ZMYND15, ZMYND19, ZNF121, ZNF143, ZNF143-AS1, ZNF148, ZNF175, ZNF181, ZNF182, ZNF185, ZNF205,
ZNF212, ZNF213-AS1, ZNF217, ZNF227, ZNF232, ZNF232-AS1, ZNF253, ZNF26, ZNF267, ZNF274, ZNF280C, ZNF280D, ZNF3, ZNF300, ZNF334, ZNF335, ZNF337-AS1, ZNF341-AS1, ZNF358, ZNF384, ZNF394, ZNF398, ZNF408, ZNF414, ZNF419,
ZNF420, ZNF432, ZNF48, ZNF487, ZNF493, ZNF501, ZNF507, ZNF518A, ZNF519, ZNF561, ZNF561-AS1, ZNF567, ZNF569, ZNF570, ZNF573, ZNF580, ZNF581, ZNF596, ZNF609, ZNF623, ZNF630, ZNF669, ZNF670, ZNF670-ZNF695, ZNF678,
ZNF680, ZNF687, ZNF687-AS1, ZNF688, ZNF689, ZNF706, ZNF710, ZNF718, ZNF77, ZNF771, ZNF777, ZNF785, ZNF789, ZNF79, ZNF790, ZNF80, ZNF804A, ZNF813, ZNF821, ZNF823, ZNF827, ZNF850, ZNF850-DT, ZNF878, ZNF92,
ZNFX1, ZNHIT6, ZP1, ZRANB2, ZRANB2-DT, ZSCAN12, ZSCAN16, ZSCAN16-AS1, ZSCAN18, ZSCAN26, ZSCAN29, ZSCAN31, ZSWIM6, ZWILCH
